Organism: Homo sapiens
Source: KEA3, STRING library
Content: functional partners from STRING

Associated proteins (904):
IDNK BOLA2 SOX17 MAPK6 PPP3CC UBE2B PLCZ1 WDR18 COA8 SLC2A11 DUT ANK2 OOSP2 MSH2 UBE2L3 ATR RRM2B PTEN TXNDC2 LZTS1 MAPK14 PKN2 IP6K2 NLRP13 DUSP14
FOXN1 PARN LCK ENSA POLA1 PIM3 MCM5 CCNE2 DMWD FOXJ2 MST1R PPP1CA ZP2 IPMK EXOC3 SMARCA2 CDC20B PTPDC1 LSM14B PPP5C POLA2 HNRNPUL2 TRRAP UBE2D2 KIF2B
TUBB8 UBE2D3 RAD1 FOXO4 PABPC3 CKAP5 SNUPN TNFAIP2 KIF7 TDRD5 PRR23E EPM2A H2AZ2 PAK2 EIF2AK1 KIF2C KIF5C EEF1E1 ERCC6L2 BRSK2 DMD PPP2R5A VARS1 MAPK12 GSK3A
KIF12 TPTE2 IGBP1 SRCAP SSH2 DYRK4 TSSK3 ANKRD61 KIF15 SIX6 PIAS2 UBE2G1 KIF20A NWD2 PLS1 PABPC4 CLIP4 KIF3A BRWD1 FOXI2 ZAR1 MAPK7 MYT1 RAD51B EXOC3L2
FOXO3 ZAR1L PLK3 DUSP15 FOXD4L6 FOXA3 SLC23A1 GNAT1 MAPK13 PHF21A YWHAG UBE2I HELLS TP63 CCNE1 CAMKK2 FBXL15 TENT2 IMPDH2 PRKAA1 SLC2A14 RNFT1 TBC1D2 TSSK6 TSSK4
DCTN2 SGK1 SPAG6 XPO1 BMP1 NDC80 WDR59 DIS3 TAF5L INHA POLE DMRTC2 H1-0 CAMKV HIPK4 ANK1 CDC5L PKN3 RALB MAPK3 ANKAR CKS2 WDR97 CDK15 MCM10
RAD51 ATM CDK9 TXNL4B RSPH1 PIWIL3 EML5 FOXI1 NANOS3 HNRNPUL1 PHF21B IRAK3 DUSP13B SLF1 MUS81 KPNA6 PLK4 TAF5 BTG3 INSR ADAM22 CDC45 FOXN2 SSH1 TBL1X
PFN1 TRDMT1 CCNA1 PFN2 SPO11 TXNL4A PRKCQ ATP2A1 CHEK1 ERCC6 RB1 ROPN1L CAMKK1 TMED4 ANK3 DUSP28 SLC37A4 TPM4 TBC1D30 KIF19 KIF1C IGFBP6 DBF4 CWF19L2 ZP3
TTC28 FOXD4 CCND1 FOXN4 PORCN KIF13B MOS HUNK ZFP36L2 UBE2N TACC2 CDC25B SETMAR DIS3L DMRT3 CHD7 CDIPT MAPK11 ORMDL2 SMARCA1 CIT TUBGCP3 UBE2D4 ERCC2 CDKN2B
BARD1 ORC1 KSR1 CHCT1 MCM8 KIF23 UBA1 BRWD3 FOXG1 EGFLAM MCMBP SLC23A2 WDR33 FOXC1 AURKA EML6 SLC2A3 TSSK2 DUSP7 ZFP36 DNAJC6 MCM7 UBE2W FOXO1 CCNI2
PRKDC ANKDD1A PPP5D1P FKBP15 HIPK2 MOB2 FRY SUSD3 CAMK4 PRKCD HSP90AA1 AIRE CBARP TNKS SPATA4 CLSPN ZP4 NVL FOXL2 SLC2A12 GAK FOXD4L1 FOXI3 ANKRD53 FEN1
HASPIN WBP2 CCNB1 KLF9 ST8SIA3 AURKB BTRC MAP2K5 MYBL1 ATP1A1 EML1 FBXL14 MSI2 KIFC1 CCNP CHD8 KIF6 CCNA2 PAK4 SMC2 MOCS3 KDM2B PPP1CB UPK2 CDKN3
SPNS2 MYO5A E2F2 ADCY3 PFN4 STYX MAP3K4 KIF5A IFNE KIF26A CDK3 PKN1 RADIL FOXE1 ASB9 BMPER CRK CDC23 RASGRF1 PPP2R2D WDR37 FRYL EP400 HIPK1 SMC3
CDK14 RPA1 PIAS3 ASZ1 HSP90AB1 UBE2T PPP2R5D CCND3 BSX MARF1 KIF11 ATP1A4 CHTF18 MYB PIAS4 PIN1 MYO5C GNB1L SMC4 ARPP19 TOP2B PPP2CA TNS1 PABPC1 MYBL2
CCNG2 SEPTIN7 DUSP21 PPP4C ORC5 CSPP1 RBL2 CDK20 SLC2A9 RECQL4 IGF1R MSI1 PLK2 ORMDL3 FOXE3 HIP1R ATP2A3 ERCC6L EIF2AK4 PIAS1 FMN1 EP400P1 PDCD4 CACUL1 KCTD13
KIF25 DYRK3 DUSP4 FOXD4L3 FOXC2 CAMK1 DUSP23 HSP90B1 KIFC3 SLC2A1 TRIB1 YWHAB TPM2 LSM14A MCM4 DUSP5 HORMAD1 PCNA CDK6 MYO5B HNRNPU FMNL1 DUSP1 BMP15 RIF1
TEN1-CDK3 ZFP36L1 FOXA1 PASK KIF21B SSBP1 EFHB GALK1 RAD54L TAS2R3 MAP2K2 AMHR2 BRAF IP6K1 SKP2 MCMDC2 E2F6 DUSP6 KPNA7 NWD1 CDC14A CNPPD1 DCAF1 PBK PIM2
CDK13 MCM3 SLC2A10 SEPTIN4 FBXO5 PUM1 DCLK1 TJP2 RAD54L2 FSHR PPP2R2C MYH10 GALK2 CUL3 UBE2S NUDT7 BOLA2B CDC6 SLC2A8 PPP2R5E PRC1 SMC1B GRID2IP BUB1B-PAK6 GEN1
SPNS1 TATDN1 SPNS3 MAP2K1 DUSP8 PNCK HLTF PPP3CB PTPRQ DNALI1 SEPTIN1 PSMG2 RAD51D TIPRL CDK4 DUSP16 TJP1 TJP3 UBE2E2 STARD9 PRKCE CDK12 TEP1 UTRN CDC20
EML2 ANKRD44 FOXD1 BIRC6 EML4 PPEF1 CCNH TP53BP1 EML3 PATL2 MYC CDK19 ANKDD1B PPP2R5C LCP1 RAD21 KIFC2 GSK3B TRAP1 WDFY1 CDK1 FOXN3 CCNI UBE2Z PPP6C
ARGLU1 MNT MCM6 MTOR LRRK1 TUBGCP6 WDR17 PKMYT1 HIP1 FBXL9P KIF26B IQCB1 DYRK1A WDR20 MAST1 FOXO6 TRIB3 GTF2H4 CUL1 UBA3 CDK16 STK38 HIPK3 BLM ASPM
FOXD4L4 FBXO43 CFAP44 CDT1 ANKLE1 FOXR2 ATRX RRM2 ATG7 U2SURP KIF4B RNASEL MARS1 SMC5 COP1 FES UBE2C SLC2A7 STK38L TPTE MOB1B OVCA2 SMC1A CCNF CPEB1
ASB7 UBA7 DNA2 CDC25C IL34 ECT2L CHD9 KIF1B TNS4 ANKRD65 FOXA2 E2F4 KIF3C MYO9A FOXH1 TBC1D2B TATDN2 HAT1 H2AZ1 BTG4 HPCAL4 SLC33A2 DUSP10 PSKH2 ANKEF1
STK40 KIF17 DUSP22 KHDC3L KCTD10 AURKC RBMS1 PAK3 PLS3 SLC23A3 TAS2R43 PRKAA2 PPP2CB E2F1 GRTP1 KIF5B CCNB2 UBE2O FOXQ1 CDC25A CCNO CDC7 IFT80 ATP2C1 MEIG1
SPDYA PLK1 ZRANB3 BRSK1 E2F5 KIF20B SSH3 POLE2 PDE3A MELK HDAC9 XRCC6 CSNK1D TECTA INSRR MYO19 DUSP26 RASIP1 TOP3B RBL1 SMARCAL1 KIF18A GMNN NAE1 PABPC1L
TSSK1B PIDD1 RECQL FBXL22 SLC67A1 KIF18B SHPRH KIF9 FBXL7 PPP2R5B BUB1 DYRK2 NLRP7 MAPK15 MET PPEF2 EIF2S3 MYO9B WDR77 SYMPK PIK3CG CAMK1D PPP3CA TNKS2 DOK7
TTF1 TDRKH DNAI4 ROCK1 SLC37A2 ROS1 DUSP3 PLK5 CCNB3 SAE1 FOXD4L5 FOXK1 TBPL1 WBP2NL SLC2A4 TEKT2 NIM1K CDC27 MEIOB EXOC3L4 KIF13A FOXF1 KIF14 ACCSL NAA20
NABP1 BIVM-ERCC5 PUM2 UBE2L6 FBXL13 RBMS2 ATP2C2 HELZ2 LONRF2 RECQL5 RRM1 DUSP19 RPAIN MFSD1 EEF1G MOSPD1 KSR2 IP6K3 TMEM250 NUDT8 FAM20C DTL DUSP18 SMARCA4 FZR1
TBL2 NASP FOXM1 WEE1 CAPS DUSP29 PTK7 WDHD1 CCNG1 DAZL STYXL2 TATDN3 PPP2R2B UBE2R2 UHMK1 PSMD7 DEFB112 H2AX MRGPRX2 CAPS2 ATP2A2 MAPK1 FOXJ1 UBE2D1 STAR
FBXL16 SRSF10 SMARCA5 SLC37A1 DNMT1 SEPTIN2 CDK7 E2F3 RNF8 RAD54B A1BG-AS1 ASTL KIF3B HSD17B12 ANKRD60 RIPK4 TOP2A CCNJL WRN FOXD2 KIF2A UBE2U PPM1G FBXL3 DUSP2
UBE2E1 FOXJ3 HOXC4 CDK2 GDF3 NUDT1 WDR38 TRAF7 CHD6 CECR2 PIM1 CKS1B PRMT5 MAPK4 ERCC5 TPM3 PHIP CHD3 CAPSL H1-8 PPP2R2A CHD1L UBA6 FOXD3 WDFY2
TRAF3 INO80 ANAPC1 FBXL6 ADNP RNFT2 STYXL1 FOXK2 ACP1 MRE11 ENOPH1 UBA2 KIF24 ESPL1 GDF9 WFIKKN2 HACE1 UBE2V2 UBE2K DUSP12 FOXR1 DMC1 TBL1XR1 CDK18 FBXO39
NOBOX SLC2A5 REV1 MOB1A RBMS3 CDK8 SLMAP BUB3 GPR3 MYO1G UBE2E3 EXO1 DIS3L2 CHEK2 CDC14B DUSP9 SLC2A13 KIF22 CYP19A1 SEPTIN5 TCF23 CHD5 LIG1 SKA1 SKP1
ANKK1 CSNK1E TP73 PPP1CC FBXL19 MYF5 HEXIM1 FBXL12 ORMDL1 HSD17B1 SLC33A1 MAD2L1 SMG1 SMPD2 CCND2 KIF16B PAK5 FER CHD1 PAK1 FOXS1 MASTL KIF27 TTK CRLS1
UBE2J1 SLC2A6 STK11 ARHGAP19 PRKCH RAD17 MUSK TNS2 TAS2R14 KIF4A EXOC3L1 DYRK1B LRRK2 IFT122 CDC34 PPP1R12C KDM2A FOXF2 KIF1A FIGLA ARHGAP27 UBR3 SLC2A2 TRIB2 AMN1
DBF4B TNS3 PPP1R11 TBCE CHD4 TMEM144 GSTT2B PSKH1 KIF21A DMTF1 BUB1B REC8 DDX4 CAMK1G GTF3A CENPE SLC37A3 IGFBP2 CPEB4 RAD21L1 FBXL17 TPM1 FOXL1 UBA5 ATP5PB
FBXL4 CDK17 YWHAH UBE2A

Kinase: WEE2 (WEE2 oocyte meiosis inhibiting kinase)
